Set: hypertrichosis
Species: Homo sapiens
Database: Harmonizome dataset HPO Gene-Disease Associations
Link: http://compbio.charite.de/hpoweb/showterm?id=HP:0000998
Set type: phenotype
Association: gene-phenotype associations by mapping disease genes to disease phenotypes
Measurement: association by data aggregation

Genes (175):
NDUFS7, SGSH, ARMC5, NDUFAF2, MT-CO2, FOXRED1, LMNB2, INSR, MC1R, SNRPE, MT-CO1, CDON, AIP, RAI1, PPARG, GJB3, HSPG2, GATA1, TRAPPC9, FOS, CAV1, NDUFA2, ALAD, SRCAP, MBD5,
RAB3GAP2, MMP14, NDUFS3, SOX11, SETD5, MT-ND1, BBS9, MT-TS2, ZBTB20, MT-CO3, SNAI2, MITF, FGF3, KCNJ8, GHR, AKT1, FLII, KRAS, KMT2A, LIPH, EDN3, NDUFS4, NDUFS8, KLLN, ZMPSTE24,
BBS12, GJB4, PAX3, ABCC9, BSCL2, LPAR6, MKKS, GABRD, MT-TS1, MT-TF, TTI2, NAGLU, NDUFA10, NDUFAF6, ZIC2, MT-ND4, IL1RAPL1, GLB1, LZTFL1, COX10, COX15, SMC1A, UROD, BBS5, ARX,
CTSC, NSUN2, MT-TH, TTC8, IDS, SDHD, SDHB, SMC3, ARL6, MAP2K2, MAN2B1, IDUA, MAP2K1, B3GLCT, DSG4, ABCA5, TMCO1, SMARCB1, MMP2, ALMS1, BBS7, BBIP1, BCS1L, SDHA, MKS1,
LMNA, HFE, PHF8, SURF1, SUCLA2, NRAS, HDAC8, KIT, NFIX, NDUFA9, NECTIN1, MT-TW, AGPAT2, CHSY1, WDPCP, BBS2, NDUFA12, BBS1, ARID1A, ASXL1, BLM, SMARCA4, SRD5A3, RAB18, PEPD,
UQCC2, SDHC, UROS, TRIM32, CEP290, BRAF, GNPTAB, BBS4, BBS10, PRKAR1A, HGSNAT, MT-ND6, APCDD1, LEMD3, EDNRB, KIFBP, FREM1, PTEN, TBC1D20, IFT27, RPL21, PRDM16, NIPBL, CHMP1A, MT-ND5,
GJB6, SETBP1, SOX10, KRT10, HMGA2, GNE, EHMT1, RAD21, SDCCAG8, GNS, PIK3CA, SMARCE1, RAB3GAP1, NOTCH2, IRF6, MT-TQ, MT-TL1, TNXB, SLURP1, KCNAB2, SKI, UBE2A, FGFR1, ARID1B, NPHP1
